Phenotype: cellular response to epinephrine stimulus
Species: Danio rerio
Database: ZFIN single-gene phenotypes, by affected structure or process
Description: Any process that results in a change in state or activity of a cell (in terms of movement, secretion, enzyme production, gene expression, etc.) as a result of an epinephrine stimulus. Epinephrine is a catecholamine that has the formula C9H13NO3; it is secreted by the adrenal medulla to act as a hormone, and released by certain neurons to act as a neurotransmitter active in the central nervous system.
Identifier: GO:0071872
Synonyms: cellular response to adrenaline stimulus
Parent terms: is a cellular response to chemical stimulus; is a response to epinephrine
Aspect: biological process

Genes whose perturbation gives this phenotype (3):
- inpp5b (inositol polyphosphate-5-phosphatase B): (delayed) WT + MO2-inpp5b ZDB-PUB-130710-85
- kif3a (kinesin family member 3A): (delayed) kif3a<sa1617/sa1617> ZDB-PUB-160730-7
- ocrl (OCRL inositol polyphosphate-5-phosphatase): (delayed) WT + MO2-ocrl ZDB-PUB-130710-85
